Gene list: arfgap3
Organism: Homo sapiens
Source: Harmonizome dataset GeneRIF Biological Term Annotations
Set type: biological term
Association: gene-biological term associations from literature-supported statements describing functions of genes
Measurement: association by literature curation
ADP-ribosylation factor GTPase activating protein 3. The protein encoded by this gene is a GTPase-activating protein (GAP) that associates with the Golgi apparatus and regulates the early secretory pathway of proteins. The encoded protein promotes hydrolysis of ADP-ribosylation factor 1 (ARF1)-bound GTP, which is required for the dissociation of coat proteins from Golgi-derived membranes and vesicles. Dissociation of the coat proteins is a prerequisite for the fusion of these vesicles with target compartments. The activity of this protein is sensitive to phospholipids. Multiple transcript variants encoding different isoforms have been found for this gene. This gene was originally known as ARFGAP1, but that is now the name of a related but different gene. [provided by RefSeq, Nov 2008] (NCBI Entrez Gene Database, 26286)

Genes (3):
- ARFGAP1 (ARF GTPase activating protein 1)
- ARFGAP3 (ARF GTPase activating protein 3)
- ARFGAP2 (ARF GTPase activating protein 2)
